# Postmortem Changes

Organism: Homo sapiens
Source: Harmonizome dataset HuGE Navigator Gene-Phenotype Associations
Set type: phenotype
Association: gene-phenotype associations by automated GWAS curation
Measurement: genetic association by text-mining

Genes (36):
- ANKK1 (ankyrin repeat and kinase domain containing 1)
- APOE (apolipoprotein E)
- BDNF (brain derived neurotrophic factor)
- CHI3L1 (chitinase 3 like 1)
- COMT (catechol-O-methyltransferase)
- CYP46A1 (cytochrome P450 family 46 subfamily A member 1)
- DAOA (D-amino acid oxidase activator)
- DISC1 (DISC1 scaffold protein)
- DRD2 (dopamine receptor D2)
- DSCAM (DS cell adhesion molecule)
- FEZ1 (fasciculation and elongation protein zeta 1)
- GAB2 (GRB2 associated binding protein 2)
- GABRB2 (gamma-aminobutyric acid type A receptor subunit beta2)
- GBA1 (glucosylceramidase beta 1)
- GRIN2B (glutamate ionotropic receptor NMDA type subunit 2B)
- HCAR2 (hydroxycarboxylic acid receptor 2)
- HCAR3 (hydroxycarboxylic acid receptor 3)
- LRRK2 (leucine rich repeat kinase 2)
- MC5R (melanocortin 5 receptor)
- MCHR1 (melanin concentrating hormone receptor 1)
- MCHR2 (melanin concentrating hormone receptor 2)
- MIR137 (microRNA 137)
- MT-ND2 (mitochondrially encoded NADH dehydrogenase 2)
- NDEL1 (nudE neurodevelopment protein 1 like 1)
- NOS1 (nitric oxide synthase 1)
- NPY (neuropeptide Y)
- PAFAH1B1 (platelet activating factor acetylhydrolase 1b regulatory subunit 1)
- PDE4B (phosphodiesterase 4B)
- RGS2 (regulator of G protein signaling 2)
- RPGRIP1L (RPGRIP1 like)
- SLC12A2 (solute carrier family 12 member 2)
- SLC1A1 (solute carrier family 1 member 1)
- SLC1A2 (solute carrier family 1 member 2)
- TDO2 (tryptophan 2,3-dioxygenase)
- TPH2 (tryptophan hydroxylase 2)
- ZNF804A (zinc finger protein 804A)
